carotid artery disease
Homo sapiens, Harmonizome dataset DISEASES Text-mining Gene-Disease Association Evidence Scores

Set type: disease
Association: gene-disease associations from automated text-mining of biomedical literature
Measurement: association by text-mining

Genes (261):
HABP2, CRP, F3, PLAT, PGRMC1, LDB2, SYS1, ITGA2B, MMP9, CD68, SELP, APOB, CLPS, ALOX15B, F10, APOE, APOA1, AAAS, FUBP3, PON1, LPAL2, DEGS2, VWF, AKR1D1, PCDHA10,
MTHFR, PON3, S100B, LDB1, F7, ADGRL4, ACE, MMP1, PTGES, PLA2G7, TFPI, WDR20, POLB, CHAC1, AGTR2, F2, CD40LG, CD63, SEC24B, SERPINC1, THBD, FUT2, PTCH1, STXBP5, SDR9C7,
MMP2, AMH, COX5A, PON2, SMUG1, SELE, PLG, EDIL3, TIMP1, VCAM1, MON2, IL6, GLA, ICAM1, CCL2, F5, IRX2-DT, APOH, GBP2, SLC39A2, TNFRSF11B, COG2, CD36, SPP1, ADAMTS18,
NOS3, TNFRSF25, OR10K2, LRP5, KIFBP, CROCC, PROC, SERPINA12, NAMPT, ALB, CDC123, CBS, LILRB1, GPS1, TIMM13, NPY5R, CAMK1D, PSRC1, P2RY12, COG1, SPAG1, SCARB2, ATP1A1, SELENBP1, PRCP,
MAPK1IP1L, GET4, ITGA2, KLHL21, EFNA3, PLA2G1B, CELSR2, SERPINE2, S100A8, ARHGAP32, PROCR, CD163, SCARB1, MAP6, ARR3, ARL6IP5, FAM131C, LPL, RER1, NCR3, MMP8, INS, SLC35E2B, CAMK2A, HMGCR,
GP6, KCNK6, AURKC, SERPINE1, POU2F3, FUCA1, RFX5, BMP6, NOTO, IL13RA1, BMP8B, SERPIND1, FOXO4, HBA2, FUT7, CD79A, SERPINB1, TNFSF14, ENG, TLN1, IGHV3-30, CPB2, FABP4, STX4, FCN3,
VAV3, ZFHX3, COL14A1, AGT, S100A9, HBA1, ERCC6L, UST, ZNF85, KLRC2, ADAM15, NCF4, HPSE2, AANAT, CX3CL1, PRRC2A, PALLD, IGLV5-52, MMD, IGLV3-10, MARCHF7, NDUFS7, FCN2, MT2A, MMP3,
RBP4, TSPAN8, ACADS, CREM, CD34, KCNK2, THEM5, ANXA5, AFG2A, KNG1, DDAH1, CCR2, MON1A, IL10RA, FBL, CIB1, CASP3, LDLR, FABP2, RSPO1, ADAM8, KLKB1, LPA, ALOX15, TOMM40,
CX3CR1, LTA4H, IGLL5, LIPG, HSPA4, PDGFB, S100A10, VIPR1, NAA10, CRYBB2, FYN, CLDN11, FBLL1, ACSL1, GAA, SERPINA1, LCK, F2R, APLP2, BDKRB2, AKT3, AVP, VAV1, MFGE8, P4HB,
NPPA, NOTCH1, SRC, VASP, P2RX7, SELPLG, AKT2, NOX4, CTSG, OR6B2, PDE4A, JAZF1, MMP12, GPC3, KMT2A, SPSB1, ERAS, SKAP2, ITLN1, MPO, LYN, OR10A4, AOC2, PER1, GREM2,
ADAM9, HNRNPK, MAP4, PTGER4, CRYGD, KIR3DL1, IMMT, KCNJ13, AHSG, JMJD6, ENO2
